Gene-disease associations from all sources, text mining included, DisGeNET
Organism: Homo sapiens

Cornea verticillata: GLA
Corneal Dystrophy, Congenital Stromal: DCN
Corneal Dystrophy, Lattice Type IIIA: TGFBI
Corneal Dystrophy, Subepithelial Mucinous: COL10A1, BCL2, CHIC2, FIP1L1
Corneal anesthesia: SCN9A
Corneal crystalline deposits: CTNS, CHST6
Corneal defect: SELE
Corneal degeneration: COL8A2, HLA-B, PAX6
Corneal deposit: TGFBI, TGFB1, POSTN
Corneal dystrophy, epithelial basement membrane: TGFBI
Corneal endotheliitis: PLXNA2
Corneal epithelial loss: MBD4
Corneal ghost vessels: AIF1, CD68
Corneal graft rejection: CD4, ACKR2, SEMA3F, TNF, TNFAIP8L2
Corneal hypoesthesia: CHST6
Corneal melt: IL1RN, MMP3, MMP9, TNF
Corneal striae: COCH
Corneal stromal edema: COL8A2, ZEB1
Corneal thickening: ANGPT2
Cornelia de Lange Syndrome 3: SMC3, RAD21, SMC1A, BRD4, NIPBL
Coronal hypospadias: FGF10, FGFR3, FGFR2, TBX22
Coronal synostosis: CDC45
Coronaropathy: P2RX7, STAT3
Coronary Sclerosis, Medial, of Infancy: ENPP1
Coronary Venous Dissection: CALCR, CALR, SLC6A8
Coronary Vessel Anomalies: GCLC, HIF1A
Coronary cataract: CRYBB2, CRYGD
Coronary sinus defect: NKX2-5, GATA4, CCN1, NTF3, ARSD
Coronary sinus enlargement: GATA4, GATA6, NR2F2, CRELD1
Coronary spastic angina: NOS3, PLCD1, SGCD, ARHGAP9
Corpus Callosum Malformation: DCC, SIN3A
Corpus Callosum, Agenesis of, with Facial Anomalies and Robin Sequence: DDX3X, SATB2, UBE3B, PGAP3
Corpus Callosum, Agenesis of, with Mental Retardation, Ocular Coloboma, and Micrognathia: IGBP1
Corpus callosum agenesis neuronopathy: SLC12A6, ACACA, BMS1
Cortical Congenital Hyperostosis: COL1A1, A4GALT, AHSG, COL1A2, SLC37A2
Cortical adenoma of kidney: CDC73
Cortical diaphyseal thickening of the upper limbs: AIP, GPR101
Cortical dysplasia with focal epilepsy syndrome: CNTNAP2
Cortical hyperostosis: COL1A1
Cortical irregularity: COL1A1, SH3PXD2B
